Organism: Homo sapiens
Source: ChEA3, GTEx co-expression library
Content: the 300 genes whose expression follows the factor's most closely across GTEx samples

Co-expressed genes (300):
CYP2A6, PKLR, UPB1, LINC01344, HSD17B13, SLC38A3, HGFAC, SLC22A25, SLCO1B7, GBP7, LINC02499, NR1I3, ADH4, APOC3, CYP2C8, DCXR, CLDN14, CYP4A22, APOA1, SLC22A1, TMPRSS6, TTR, F7, PROC, TTC36,
CYP2C9, UROC1, LINC01767, AFM, FMO3, LINC01018, PGLYRP2, ABCC6P1, APOC4, APOM, F12, APOC2, SLC22A7, DBH-AS1, SLC10A1, ADORA2A-AS1, ABCG5, APOA2, ADH6, AKR1D1, SLC27A5, CYP2D7, ARID3C, MAT1A, PROZ,
LINC02565, SLC2A2, AGXT, FAM99B, SPP2, ACSM2A, C3P1, FTCD, GSTZ1, HAAO, LPAL2, GLYCTK, HNF4A-AS1, SLCO1B3, ACSM2B, FAM99A, GCKR, LINC02453, PLGLA, DNMT3L, SERPIND1, BAAT, EHHADH, ACOT12, KLKB1,
DMGDH, FETUB, A1CF, ACSM5, UGT2B10, ABCC6, CYP1A2, HISLA, SLC25A10, RFPL4A, AHSG, HAO1, CYP2D6, PAH, PIPOX, LIPC, CYP4A11, SLC25A47, CYP4F2, LINC00939, PON1, ABCG8, SLC28A1, SLC30A10, APOC1,
HSD11B1, F13B, ACADSB, APOC1P1, LINC02484, LINC01831, SLC22A9, NPC1L1, CA5A, GYS2, FUOM, ANG, F11, GRB14, ADH1A, GCGR, SARDH, LBX2, CES5A, KNG1, RTP3, SEC14L4, DHTKD1, DEPDC7, AZGP1P1,
CYP39A1, SMLR1, HAO2, LECT2, DHRS4L1, IGFALS, GLYAT, RDH16, TDO2, MBL2, DPYS, SLC25A13, LEAP2, NAT2, ZGPAT, PON3, XYLB, CYP8B1, SLC22A10, AKR1C4, LINC01558, TMEM105, A1BG, HRG, ASGR1,
APOA5, PRAP1, GRHPR, CHST13, ANGPTL3, TMEM82, HPD, USH2A, NR0B2, SERPINF2, LINC02428, ABCC2, CYP27A1, BHMT, HPN, SERPINC1, GLTPD2, LINC02027, G6PC1, FYB2, IGSF23, RBP4, LGSN, ITIH2, TTC39C,
LINC01554, OTC, F9, ITIH1, NAGS, IDO2, NSUN6, PANK1, SHBG, GLYATL1, AFP, CYP2E1, SERPINA4, ADAMTS13, ACOX2, ALB, AMBP, SLCO1B1, ALDH8A1, TFR2, HMGCL, GJB1, ASGR2, CFHR2, OGFR-AS1,
GAS2, KDM8, ABCB11, PLG, F2, C8G, ECHDC2, CPS1, AGMO, ASPDH, LINC02362, NPW, HULC, LINC01780, TMEM220-AS1, DDTL, CYP2A7, CLCN5, NR1I2, CYP4F3, EXOC3L4, VTN, SCP2, ABCC6P2, APOH,
GRTP1, SLC22A24, TAT, MASP2, TM4SF4, KLHL6-AS1, MST1, LPA, HABP2, UGT2B15, GLDC, BHMT2, PNPLA3, NADK2, SLC38A4, TMEM220, MPST, SLC26A1, LINC01482, SEPSECS, LINC00574, RIDA, IL27, ACAA1, PLA2G12B,
SHMT1, DNAJC22, CHRNA4, COLEC10, BDH1, MLXIPL, NOTUM, GOLT1A, HSD17B6, ARG1, MGMT, LRCOL1, NEU4, CYP2C19, TRPV1, CBR4, ALDH1L1-AS1, GPT, SEC16B, TTPA, CPB2, APCS, HNF1A, PAQR9-AS1, SLC16A13,
HPN-AS1, ARMC6, C5, LIME1, EPHX2, HMGCS2, UGT2B7, TAT-AS1, ITIH4, PROX1, MROH2A, AFMID, RORC, SEC14L2, KMO, AKR7L, DAO, ONECUT2, OSGIN1, C8A, PECR, BPHL, PRODH2, MIR4290HG, LINC00870

Transcription factor: ZNF648 (zinc finger protein 648)
